FUNDC2
Homo sapiens, Harmonizome dataset Pathway Commons Protein-Protein Interactions

FUN14 domain containing 2.  (NCBI Entrez Gene Database, 65991)

Link: http://www.ncbi.nlm.nih.gov/gene/65991
Set type: interacting protein
Association: protein-protein associations from low-throughput or high-throughput protein-protein interaction data
Measurement: association by data aggregation

Genes (14):
- TP53I3 (tumor protein p53 inducible protein 3)
- NUDT21 (nudix hydrolase 21)
- ASCC2 (activating signal cointegrator 1 complex subunit 2)
- ARL15 (ARF like GTPase 15)
- NACA (nascent polypeptide associated complex subunit alpha)
- ITGB3BP (integrin subunit beta 3 binding protein)
- UBC (ubiquitin C)
- RGS1 (regulator of G protein signaling 1)
- NSF (N-ethylmaleimide sensitive factor, vesicle fusing ATPase)
- USP13 (ubiquitin specific peptidase 13)
- SAT1 (spermidine/spermine N1-acetyltransferase 1)
- EIF6 (eukaryotic translation initiation factor 6)
- ATP13A2 (ATPase cation transporting 13A2)
- NRF1 (nuclear respiratory factor 1)
